Organism: Rattus norvegicus
Source: miEAA, GO Annotations indirect mature

microRNAs (1):
rno-miR-17-5p

microRNA set: ribosome (GO:0005840)
